Organism: Homo sapiens
Source: Enrichr library GeDiPNet 2023
Set type: genes associated with a disease
Resource: http://gedipnet.bicnirrh.res.in/

Genes (355):
BAZ1B, VOPP1, FES, NCOR2, PTGS2, TM6SF2, MEF2A, ACADS, NUP210, TIMP2, SRP54, GGT1, TLR2, PDPK1, ATP2A2, AVP, ERAP1, CAV1, WRN, XDH, ATP1A1, SERPINE1, EMC8, NR3C2, SCNN1G,
PRL, SMARCA4, OSGIN1, CCR1, LINC02908, MIAT, SOD2, IL12A-AS1, SCNN1B, GHRL, LMNA, FUT7, PIGA, AGTR1, CCL2, DNAJC21, ESR1, CRP, TNFRSF12A, KLRC4, TNFSF4, TGFB1, ENPP1, ABCC1, BAMBI,
CPLX2, SPTBN5, MIR423, SEC24D, CELSR2, EIF2AK1, PEBP1, F7, PPARGC1A, AP3D1, ACSS1, ROCK2, TBL2, IKZF1, HLA-B, CSF3, POM121L9P, VDAC1, ABCC6, NPPB, UCN2, JPH3, SLC7A8, MPL, KIF6,
TP73, ITGB1, FBLN5, NFE2L2, CYP27A1, PLPP3, GPR135, APCS, TFF1, IFNA2, PML, GCLM, PAPPA, CYBB, UHRF1, ADRA2C, ITGB3, PLAT, APOB, VWF, BCL2L1, GUCY1A1, GATA4, POMC, PHACTR1,
ATP2B1, HSD11B2, DAB2IP, ITPK1, ADRB3, ITIH3, NRG1, RAF1, MSTN, PLN, HIF1A, C4A, DSTN, PTPRN2, SELL, NDST1, ADRB1, IVD, ACACA, ATP2A1, MCCC2, GPX4, EDNRA, ABO, GRK2,
WNK2, PSMB4, PPARG, CCN2, F5, HSPA5, LARGE2, MARCHF10, SOD1, LDHA, ACE, YTHDF3, LZTR1, DDIT3, P2RY12, NOS2, IL10, MIA3, F13A1, TAF4, GLA, PTPN11, TNNT2, CEP19, RNF13,
ATP1A3, DNAJC6, LAMP2, BECN1, PPP1R1A, ACTA2, ADORA1, ABCG8, CSF2, LTA, GPR160, CFD, BAK1, NOX4, PRKAR2B, THBD, RFC2, ELOVL6, HMOX1, TRAPPC9, PSMA4, BSCL2, CFTR, REN, AGT,
GDF15, MYH9, APOE, ABCG5, NPPA, EPHX2, MIR125B2, UCP1, S100B, LPL, ADIPOQ, IL1RN, CASP3, JAK2, HGD, SH2B3, IFNG, IL1B, TCF25, ZC3H3, SOX4, VEGFA, SLC9A1, RETN, CIDEA,
GCLC, CXCL8, LRPAP1, CREM, BCRP1, CKM, IRF5, FASN, MEFV, SEPTIN9, PLCL2, LRP8, BRAF, CLIP2, LTBP2, SBDS, BAX, CST2, COL4A2, TBX20, AVPR2, TNF, TLR4, MAPKAP1, LRP6,
FAS, UGGT2, AGPAT2, MORF4L1, JCAD, LDLRAP1, PDE3A, MAP2K7, PITRM1, IL12B, ZNF536, BCHE, ELN, HTR2B, SIRT1, THOC2, F2, CREB1, STAT4, GTF2IRD1, SBF1, CLCN1, MMP9, PDZD2, MIR145,
PCSK9, HAND2, PTGS1, LAMA3, HSPB1, SLC2A10, PLAU, SORCS2, CKB, TNFRSF1A, CUL9, TRDMT1, CALR, CTNNB1, ARVCF, ATM, IL6R, MYH7, TP53, TNNI3, CAVIN1, PIGQ, BRAP, CAT, CDKN2B-AS1,
NOS3, MIR761, FOS, TET2, KLF13, FIP1L1, LGALS3, MEIOSIN, PLA2G3, ILF3, LIMK1, CLEC16A, OLR1, ERGIC1, PRKCE, MMP2, ANKUB1, NRIP1, LPA, RAC1, ATXN2, LGALS2, APOC1, CXCL12, GTF2I,
NPR1, HP, BTN2A1, SCNN1A, COL13A1, RGS12, CXCL2, PIK3CG, NOX1, PDGFRA, IL12A, EDN1, SOD3, ALB, LDLR, KAT8, GATM, TSPAN9, BIN1, ICAM1, UBAC2, IL6, EDNRB, PTH, HMGB1,
WDR12, PON1, MLX, TENM3, ABCA1, KLK1, CYP17A1, DYRK1B, ACLY, PSMA6, CCT2, PCK1, DGKZ, RBP4, IL23R, BCL2, ATL1, INS, ZC3HC1, EPO, CBS, GSK3B, SMAD3, CS, MFF,
GCG, DIDO1, ITGA1, LIPA, ADORA3

Gene set: Myocardial Infarction
